Organism: Bos taurus
Source: Gene Ontology annotations
Aspect: biological process
Evidence codes: IBA biological aspect of ancestor; IEA electronic annotation

Genes annotated directly (6):
- TBCA: involved in, IEA
- TBCB: involved in, IEA
- TBCC: involved in, IEA; IBA
- TBCD: involved in, IEA
- TBCE: involved in, IBA
- TBCEL: involved in, IBA

GO term: post-chaperonin tubulin folding pathway
Completion of folding of alpha- and beta-tubulin; takes place subsequent to chaperonin-mediated partial folding; mediated by a complex of folding cofactors.
Identifier: GO:0007023
Parent terms: is a tubulin complex assembly
